Organism: Homo sapiens
Source: Harmonizome dataset COMPARTMENTS Text-mining Protein Localization Evidence Scores
Set type: cellular component
Association: protein-cellular component associations from automated text-mining of biomedical literature
Measurement: association by text-mining

Genes (102):
- ZFR2 (zinc finger RNA binding protein 2)
- GDA (guanine deaminase)
- SP4 (Sp4 transcription factor)
- CALB1 (calbindin 1)
- DYRK4 (dual specificity tyrosine phosphorylation regulated kinase 4)
- DSCAM (DS cell adhesion molecule)
- ARHGAP33 (Rho GTPase activating protein 33)
- PVALB (parvalbumin)
- MAP3K3 (mitogen-activated protein kinase kinase kinase 3)
- ELMO2 (engulfment and cell motility 2)
- NKX1-1 (NK1 homeobox 1)
- SLC39A9 (solute carrier family 39 member 9)
- CHAT (choline O-acetyltransferase)
- MARCHF7 (membrane associated ring-CH-type finger 7)
- FARP1 (FERM, ARH/RhoGEF and pleckstrin domain protein 1)
- DDX42 (DEAD-box helicase 42)
- MEA1 (male-enhanced antigen 1)
- DYRK3 (dual specificity tyrosine phosphorylation regulated kinase 3)
- DOCK4 (dedicator of cytokinesis 4)
- NAGK (N-acetylglucosamine kinase)
- PRELID1 (PRELI domain containing 1)
- CAMSAP3 (calmodulin regulated spectrin associated protein family member 3)
- GRIN2A (glutamate ionotropic receptor NMDA type subunit 2A)
- SNAPIN (SNAP associated protein)
- DNAJA2 (DnaJ heat shock protein family (Hsp40) member A2)
- NETO2 (neuropilin and tolloid like 2)
- CELSR2 (cadherin EGF LAG seven-pass G-type receptor 2)
- DYRK2 (dual specificity tyrosine phosphorylation regulated kinase 2)
- GAD2 (glutamate decarboxylase 2)
- GML (glycosylphosphatidylinositol anchored molecule like)
- ACHE (acetylcholinesterase (Yt blood group))
- GRIN2B (glutamate ionotropic receptor NMDA type subunit 2B)
- COBL (cordon-bleu WH2 repeat protein)
- OTX1 (orthodenticle homeobox 1)
- UCN2 (urocortin 2)
- PRB3 (proline rich protein BstNI subfamily 3)
- TH (tyrosine hydroxylase)
- TENM1 (teneurin transmembrane protein 1)
- HES6 (hes family bHLH transcription factor 6)
- CALB2 (calbindin 2)
- DLG3 (discs large MAGUK scaffold protein 3)
- RASGRF1 (Ras protein specific guanine nucleotide releasing factor 1)
- DLG4 (discs large MAGUK scaffold protein 4)
- SPAST (spastin)
- PTN (pleiotrophin)
- SYN1 (synapsin I)
- NTF3 (neurotrophin 3)
- ARHGAP35 (Rho GTPase activating protein 35)
- SEMA7A (semaphorin 7A (JohnMiltonHagen blood group))
- DCX (doublecortin)
- HPCA (hippocalcin)
- RAC3 (Rac family small GTPase 3)
- RAC1 (Rac family small GTPase 1)
- CORT (cortistatin)
- DYNLRB1 (dynein light chain roadblock-type 1)
- SEPTIN11 (septin 11)
- FMR1 (fragile X messenger ribonucleoprotein 1)
- DNAJA1 (DnaJ heat shock protein family (Hsp40) member A1)
- REM2 (RRAD and GEM like GTPase 2)
- SYP (synaptophysin)
- PACSIN1 (protein kinase C and casein kinase substrate in neurons 1)
- LEO1 (LEO1 component of Paf1/RNA polymerase II complex)
- CKAP4 (cytoskeleton associated protein 4)
- SEMA3A (semaphorin 3A)
- PLXNA1 (plexin A1)
- CRHR2 (corticotropin releasing hormone receptor 2)
- CTNNA2 (catenin alpha 2)
- BDNF (brain derived neurotrophic factor)
- TAC1 (tachykinin precursor 1)
- SACS (sacsin molecular chaperone)
- CDAN1 (codanin 1)
- TACR1 (tachykinin receptor 1)
- EBF1 (EBF transcription factor 1)
- SDF4 (stromal cell derived factor 4)
- MECP2 (methyl-CpG binding protein 2)
- ASIC1 (acid sensing ion channel subunit 1)
- NRGN (neurogranin)
- SERPINA2 (serpin family A member 2 (gene/pseudogene))
- SLC17A6 (solute carrier family 17 member 6)
- SLC17A7 (solute carrier family 17 member 7)
- CAMK2G (calcium/calmodulin dependent protein kinase II gamma)
- SEPTIN9 (septin 9)
- MAP2 (microtubule associated protein 2)
- ADAMTS2 (ADAM metallopeptidase with thrombospondin type 1 motif 2)
- SST (somatostatin)
- FRY (FRY microtubule binding protein)
- FURIN (furin, paired basic amino acid cleaving enzyme)
- NGF (nerve growth factor)
- PHF1 (PHD finger protein 1)
- KIF1A (kinesin family member 1A)
- CAPNS1 (calpain small subunit 1)
- ATP2B2 (ATPase plasma membrane Ca2+ transporting 2)
- GNRH1 (gonadotropin releasing hormone 1)
- EPHB3 (EPH receptor B3)
- CFL1 (cofilin 1)
- LGALS4 (galectin 4)
- GRIA1 (glutamate ionotropic receptor AMPA type subunit 1)
- CPEB1 (cytoplasmic polyadenylation element binding protein 1)
- GRM2 (glutamate metabotropic receptor 2)
- RIPK4 (receptor interacting serine/threonine kinase 4)
- EPHA4 (EPH receptor A4)
- PSEN1 (presenilin 1)

Gene list: dendritic branch
A dendrite arising from another dendrite. (Gene Ontology, GO_0044307)
